Compound: PD241132
Species: Homo sapiens
Database: Probes & Drugs

Targets (8):
- GRIN2B (glutamate ionotropic receptor NMDA type subunit 2B): biochemical pActivity 4.89
- GPR17 (G protein-coupled receptor 17): cellular pActivity 5.08
- GRIN3B (glutamate ionotropic receptor NMDA type subunit 3B): biochemical pActivity 4.89
- GRIN3A (glutamate ionotropic receptor NMDA type subunit 3A): biochemical pActivity 4.89
- GRIN2A (glutamate ionotropic receptor NMDA type subunit 2A): biochemical pActivity 4.89
- GRIN1 (glutamate ionotropic receptor NMDA type subunit 1): biochemical pActivity 4.89
- GRIN2C (glutamate ionotropic receptor NMDA type subunit 2C): biochemical pActivity 4.89
- GRIN2D (glutamate ionotropic receptor NMDA type subunit 2D): biochemical pActivity 4.89
